microRNA set: Dopaminergic synapse
Species: Homo sapiens
Database: miEAA, miRPathDB KEGG mature

microRNAs (23):
- hsa-miR-206
- hsa-miR-203a-5p
- hsa-miR-409-5p
- hsa-miR-125a-5p
- hsa-miR-3134
- hsa-miR-6816-3p
- hsa-miR-548ao-3p
- hsa-miR-1-3p
- hsa-miR-29a-3p
- hsa-miR-494-3p
- hsa-miR-466
- hsa-miR-184
- hsa-miR-29c-3p
- hsa-miR-6503-3p
- hsa-miR-33a-3p
- hsa-miR-4783-5p
- hsa-miR-142-3p
- hsa-miR-6867-5p
- hsa-miR-203a-3p
- hsa-miR-219b-5p
- hsa-miR-126-3p
- hsa-miR-196b-5p
- hsa-miR-143-3p
